Sfmbt (Scm-related gene containing four mbt domains)
Drosophila melanogaster, ChIP-Atlas target genes

Method: ChIP-seq peaks within 1 kb of the transcription start site, averaged over public experiments; at most 1,000 genes are listed

Genes ranked by mean peak score (1000):
ORY, opa, grn, lbe, Dfd, Abd-B, CG12236, unc-4, cad, unc-5, rib, vg, TER94, Gug, CG6983, Dll, Ythdc1, CG12010, oc, dhd, TrxT, CG4198, eyg, CG6073, CG34130,
Doc1, hoip, Pka-C1, en, N, mRpL13, CG10602, RpS30, smash, ro, T48, lobo, Vsx2, tup, lap, CG10055, cnc, mtd, Der-1, Socs36E, CG17681, CG14903, ap, lace, Tsp42Ee,
Tsp42Ed, CG8306, CG33453, H15, pelo, Wdr62, abd-A, Tim17b1, Npc2b, caup, cno, exex, arr, Vsx1, Galphai, tin, CG9171, nxf4, Spn28Db, Frl, CG13484, kis, alt, CG7655, C15,
Sema1b, HPS4, otp, noc, Meltrin, mid, Pits, trbd, dmt, Tpst, CG46311, Oatp30B, fl(2)d, CG13339, phtf, drm, elB, Lk6, srp, CG6966, Khc-73, CG12986, Doc2, sgll, CG2993,
Mpcp2, CG43246, CG1607, E(Pc), jet, Jon25Biii, ush, Unc-76, CG16903, Ziz, Obp28a, CG42788, RpL30, Jupiter, CG14710, CG42446, CG17931, smg, CG5087, Ptx1, Doc3, cic, Dr, CG43658, CG42561,
Cbl, CG42340, CG3918, Pomp, Noa36, Hrb98DE, bin3, Tlk, Rala, CG6621, CG30428, CG11608, bun, fwd, nod, PolI, RNASEK, CG31637, PAN3, CG32486, RpL37A, Syx1A, jumu, ey, UQCR-Q,
toy, inc, Ttc7, Lim1, so, dachs, CheA29a, CG31998, gsb-n, CG33229, mRpS16, cg, Lam, Hel25E, unpg, cos, Dhx15, zpg, Rexo5, Dronc, CG6685, Taf1, spg, Apc, yrt,
RpL23, CG13531, SmD3, Oda, Ugt316A1, Sfxn2, Cpsf6, corto, Optix, FBXO11, dco, CG10177, sta, Letm1, Ir60b, ast, S, RpL3, CG6693, SoYb, Ndf, CG31875, Ogdh, Smg5, Ance,
CG31928, CycB, Actn3, nudC, CG9674, trh, ems, bug, Diap2, CycT, SoxN, LSm7, BuGZ, Snx27, CG43711, CG3548, ATPsynF, CG11085, RpL14, Nelf-E, CG2059, CG1677, Rtnl1, Chd1, Bem46,
rump, stl, Spn, p23, Sp1, woc, CG7879, Tmep, MED19, CG7430, CG10011, CG33465, NAT1, Nacalpha, Capr, BTBD9, Atg8a, Septin1, Sox21b, Jasper, CG15528, eIF3a, CG1074, for, Cks30A,
CG34355, mirr, sp3, grnd, CG10283, Gyf, yps, l(3)80Fg, Not1, Nt5c, pll, TfIIA-L, Awh, RhoGEF3, Hrb87F, B52, cindr, Tfb5, CG31917, CG13917, Eh, CG11788, CG10444, Gsc, wg,
Tsp96F, SppL, Sar1, PRAS40, Snoo, CG7231, sr, CAHbeta, atms, Ncoa6, shot, ocm, ORMDL, MED1, bon, tey, kra, SecS, zfh1, Scm, Dh44, aqz, Pfrx, baf, NHP2,
Abl, chn, Usp15-31, Sxl, CG5273, CG14990, slp1, bbc, mfrn, Gp93, RFeSP, CG17746, CG13306, cype, pnr, RpS4, pzg, CG12974, CG34033, CG1648, pan, promL, L, CG18011, bs,
Lnk, CG34253, eIF2Bepsilon, Ocrl, omd, flfl, CG6465, Gp150, His3.3B, mib1, CG10232, Galphaq, CG45086, Sap-r, pyx, toc, CG12054, ATPsynC, alphaTub84B, Tailor, CG6420, CG14244, RpL22, kuk, Keap1,
bi, Clamp, SCaMC, CG13896, CG9988, sigmar, msn, l(2)dtl, RpL8, pad, SF2, eRF3, RhoU, Naxe, Acsx1L, Dis3, Rrp5, dpr2, gnu, al, inv, Pus1, Hipk, Cypl, CG33170,
CG33169, lbl, fy, emb, CG15517, SC35, Irk3, Usp5, BtbVII, l(3)80Fj, Wee1, CG32473, CG7156, 14-3-3epsilon, Set2, CG1998, CG7367, CG32196, bol, glo, COX5A, Men-b, CG6051, Mcm7, Rsbp15,
CG4860, atl, Taf4, step, CG1416, Atpalpha, dom, beat-Ia, CG30394, Axs, Galk, CG5068, hppy, Drgx, Bre1, Rop, Ras64B, hth, milt, mbc, Nup98-96, rgr, Lnpk, Eaf, CG15025,
CG13551, cib, CG14252, nito, Septin5, hlk, drongo, tzn, CG3698, Vha55, Snx3, lab, neur, hyx, stx, ras, Pxt, jagn, CG6999, CCT2, Acsl, retn, schlank, Spt6, Kdm5,
Tsp26A, CG6479, Rbfox1, velo, ena, TBPH, Pep, vvl, CdGAPr, CG10466, Trx2, Map205, retm, frj, Clc, CG6951, CG17233, Nipped-A, CG17490, gpp, Dmtn, RabGGTa, CG42662, osa, mIF2,
Sos, CG16888, Rpn1, eas, Smyd4-4, SkpB, NUCB1, CG14762, PDCD-5, MED10, CG4293, Appl, vas, solo, TfIIS, CtBP, CG8031, CG9175, CNBP, CG9849, RpL5, Sgt, BicD, CG6700, TfIIEalpha,
pb, Lac, lark, eco, RpS17, PRL-1, MTF-1, EndoGI, Rab5, Axud1, CG3651, Hsc20, CG7692, Poxm, CG10417, Six4, Tm1, sens-2, brm, Arl1, ssh, Nmnat, RpS25, CG4820, LanB2,
SREBP, Gyc76C, CG42637, Fib, CG3085, Unc-115a, CG12391, CG4364, Rim2, Asator, plum, P5cr-2, CG5823, sba, CG31141, Elp1, Dhpr, Csk, Atox1, mip120, wcy, CG4949, hts, CalpA, CG17683,
CG40228, SelT, CG3407, ics, CG32814, CG3021, CG11638, CG5674, nuf, Sirup, CG7227, Pex10, CG12099, scrib, brv3, Pi4KIIIalpha, pnut, CG44088, Boot, Rpn10, CG5916, Mic26-27, RpL15, tio, CG1172,
Aps, Nuf2, CG13784, zip, uzip, RpL41, NaCP60E, Syx18, wdn, ppk29, eEF5, Prp39, stmA, CG17883, RpS11, CG10357, Klp98A, mRpS10, CG34316, Art3, pall, Myo31DF, CG6094, csw, Syb,
PNPase, Gprk2, B-H2, CycY, COX7AL2, xmas, baz, CG2017, CG13949, Eip63E, dre4, MED21, Rm62, Slik, Rpn8, kkv, CD98hc, Pitslre, CG4042, CG3847, CG17721, Arfip, Zn72D, PolrMT, CG14339,
oaf, Slh, RpL23A, PlexB, Pcf11, Cyp6a22, sqd, tmod, eIF4G2, CG33111, fkh, ND-AGGG, Mgat1, Ets97D, CG43308, CG7518, CG44194, CG17327, mor, Hel89B, RpL11, MEP-1, faf, CG2126, put,
His4r, psq, CG5510, alph, CG31041, RhoGAP71E, CG7656, lectin-22C, Su(dx), Mtpalpha, dmpd, MFS10, CG32638, CG15717, Or67b, Cyp40, mts, eEF1alpha1, Baldspot, pcs, alien, Try29F, CG18661, Svil, RpS23,
CG33096, CG33095, Sgs3, CG33272, RpS9, RpL7, Ripalpha, Ire1, Mrm2, cass, Yeti, mRpS26, CG13698, dia, Rhau, RpL21, TAF1B, MED14, Invadolysin, ball, His2Av, gsb, egl, CG13560, Eip78C,
Orc5, HIPP1, Cdk12, CG3634, Arpc1, Su(fu), CG31347, Arp1, Fer2LCH, Fer1HCH, Su(z)2, odd, CG11398, l(2)05714, CG14043, CG9801, Nasp, pk, Fmr1, CG33217, CG10321, sty, CG10874, Cpsf5, CG4022,
Prosbeta7, Pbp49, Pabp2, CG42516, Rrp42, Prosbeta1, Dhc64C, klar, Rox8, CG5986, Sin1, CG17385, vih, Rack1, CG10646, Tim17b, CG17486, nmo, Roe1, Pop4, Nadk1b, CG17544, InR, swa, Marf,
Itgbn, Cad87A, CG42238, CG31211, CG33958, CG13398, Akap200, tefu, Hsc70-4, p53, PDZ-GEF, CG8155, Arf6, roq, Atf-2, Cdc27, CG31279, CG31909, LeuRS-m, Scr, CG4627, AQP, CG4036, sima, mRpS21,
Droj2, tacc, Git, Elp2, B-H1, siz, porin, SmydA-3, mldr, Rpt4, vls, bwa, Sema1a, spirit, CG12065, mRpL55, cdi, ATPsynD, htk, CG34458, CG10581, RpS21, Ero1L, CG3104, aPKC,
rictor, Vav, dx, RpL7A, CG30471, CG31457, ben, sgl, sktl, MED4, Tfb1, Arc2, ABCD, CG40191, Dpit47, CG14657, Adf1, lbk, CG10731, nub, lin, Pgi, Ubc6, Fancm, l(3)L1231,
Nnf1a, HnRNP-K, SPoCk, BORCS6, PAN2, CG2082, AIMP1, CG7785, CG34250, lig, Cerk, CG17977, snRNP-U1-70K, Syn2, mRpL47, Kdm3, CG8176, CG42680, salm, Sema2a, CG34345, CG14795, CG11815, RpS2, WASp,
Bka, Tim10, Ppcdc, CG42497, CG42496, tun, Dlg5, CG4970, Dbp80, CG3107, Plod, CG12096, Bap60, Atxn7, Mical, CG3909, Dpm3, apolpp, Zyx, Mettl3, KrT95D, Cndp2, pbl, CG8281, CLIP-190,
Set8, Lasp, Dab, CG43954, anne, Diap1, Mbs, Rubicon, snRNP-U1-C, gukh, CG2924, bab2, RasGAP1, Sgf29, RpL29, modSP, Hsp70Ba, CG15536, Su(var)2-10, RpL6, 18w, Lrch, Fdx2, CG15012, Ulp1,
CG4707, CG42361, CG42360, glec, CG9135, px, CG2991, CG32532, uri, dgo, Prosbeta5, CG45072, par-1, mei-W68, CG33703, CG12093, Atg2, PCNA2, CG10366, CheB93b, RIC-3, CG4502, Sou, CG17230, disco-r,
CG8861, CG42806, D2hgdh, Nup93-1, CrebB, Clic, CG32264, CG10600, srl, Gint3, CG42306, Alg-2, CG17698, Rpn9, Hmgcr, anchor, Vps60, Cyfip, Fkbp39, CG34054, wap, Usp2, kcc, Nap1, HBS1,
CG12025, Ptpmeg2, btd, Sin3A, Amph, CG1927, DIP-iota, pAbp, Dyb, DUBAI, Os-C, Hacd2, Sirt1, DnaJ-H, Fuca, CG11714, CG5757, CG5098, bigmax, Hmu, CG9776, CG14645, Hers, Spred, BEAF-32,
ana3, RpL24, CG8839, CG32409, kri, S6k, r-l, dmrt93B, ND-20, Uch-L5, Jarid2, CG40045, acs, Atx2, Polr2F, Hsp60A, Orc2, Kots, CG2321, CG2006, Sulf1, Sas10, CG17528, CG15930, Sirt2
